Organism: Homo sapiens
Source: DSigDB
Evidence: kinase inhibitor profiling, Roche panel

Targets (3):
- PLK1 (polo like kinase 1): Ki 12.5893 nM
- PLK3 (polo like kinase 3): Ki 7.94328 nM
- SLK (STE20 like kinase): Ki 12.5893 nM

Compound: GW843682X
